Organism: Mus musculus
Source: Enrichr library Allen Brain Atlas
Set type: genes expressed above or below the brain average in a brain structure
Resource: http://www.brain-map.org/

Up-regulated or higher (301):
Sigirr, Baiap3, Slc32a1, Magohb, Rgs2, Tmeff2, C14ORF80, Cenph, Otof, Pdgfra, Tbxa2r, Gprin3, Agbl5, Trim55, Tac2, Six3, S1pr3, Col2a1, Glt6d1, Zbtb20, Exosc6, Hes5, Rrm2, Rps2, Wfs1,
Esr1, Coq8b, Tex22, Ar, A1bg, Trp73, Nnat, Map3k1, Nts, Nenf, Dync2li1, Tial1, Ezr, Tmed1, Cd300lg, Cartpt, Adamts18, Csmd3, Lipc, Wnt16, Tro, Vamp2, Esyt3, Eef1b2, Spg21,
Pcdhgc3, Gal, Tfap2e, ZNF726, Xpr1, Cntnap2, Adgrg1, Adcy5, Rgs9bp, Trpc4, Epm2aip1, Txndc2, Pnoc, Rcn1, Mest, Slc12a1, Klhl7, Morn1, Col6a2, Drd2, Gabrg1, Itprip, Gnal, Lmod3, Rarres2,
Rtl5, Dbr1, Sgsm1, Ankrd45, Zscan20, Apobec4, Wdr6, Tmprss3, RNASET2, Pcdh8, Unc79, Kcna5, Fbxo22, P3h3, Parp8, Hap1, Serpina9, Arl6, Chmp1b, Pde10a, TAS2R41, Dcx, Slc1a3, Gria1, Serpine2,
Npy2r, Kcnq5, Prlr, S100a6, Ecel1, Cop1, Sla2, Cadm1, Meis2, Bcl11b, Cdkn2c, Pea15a, Thbs3, Pcdh11x, Xpo1, Itm2c, Ptafr, Rgs9, C6ORF201, Gap43, Fgf6, Oxt, Slc40a1, Fhl1, S100pbp,
Camk2d, Adora2a, Rgs20, Man1a, Lypd1, Dock6, Drd1, Chrm1, Gnai2, Srsf7, Frmpd2, Magel2, Grm7, Ascl1, Or51a7, ZNF502, Zdbf2, Ring1, Serpinb9, Gpr6, Gpc3, Sesn3, Zfp667, Enkur, Usp11,
C1ORF192, Syt6, Capn6, Ca13, Dlk1, Cacna2d3, Sertad4, Pcna, Prpf38b, Cebpe, Igf2bp1, Pgrmc1, Peg10, Crym, Hydin, Lhx6, Tmem86a, Cyp17a1, Cnot10, Dpy19l3, Gpr88, Mef2a, Tifa, Ssbp4, Col6a1,
Slc17a8, Itgb1bp1, Zfp207, Sh3gl3, Nlrc5, Zcchc12, C20ORF194, Spcs2, Efna5, Tyrp1, Clu, Gpr83, Rps6ka2, Gfra1, Pex7, Fmo5, Foxj1, Rxfp3, Crabp1, Ap4m1, Il36a, Scn5a, Ctss, Bex4, Cxcr4,
LOC728392, Ly6h, Dlx6, Zbtb7b, Neto1, Ccdc6, Pla2g3, Sox2, Ppp1r2, Cpne2, Crh, Fubp1, Mtm1, Penk, Kcnj2, Nt5c1b, Aqp2, Cdc42ep3, Pcca, Myo1a, Ccna2, Rps21, Il1rl2, Ric8b, Herc6,
Golga5, Avil, Rbm27, Calcr, Zc3h12d, Galr1, Kif18b, C19ORF57, Dynlrb2, Tmem35a, Nrp2, Dync2h1, Dgat2, C22ORF23, Msrb3, Rbm34, Zmym3, Dbn1, Usp29, Gpr22, Hoxb8, Txndc5, MGC50722, Ca11, Wsb1,
Syt10, Wfdc9, Blcap, ZNF483, Gad2, Snx31, Bicdl2, Socs3, Hoxa10, Dock10, Lmln, Erlin1, Gnb4, Gtsf1l, Gpr17, Gpr101, C11ORF96, Gabrq, Usp39, Tomm70a, Tox4, Gtf3a, Med16, Phka1, Syt4,
Gucy2c, Gpr149, Ngb, Cpsf4, Odad1, ZNF780A, Hspe1, Gad1, Hs2st1, Nus1, Cdc50b, C11ORF94, Ptch1, Spock3, Oprd1, Pbx3, Tmx4, Pdyn, Ptchd3, Apln, Plcd3, C2ORF44, Shisa7, Pnma2, KIAA1024L,
Tbc1d10c

Down-regulated or lower (300):
Aard, Abhd6, Acadvl, Adam2, Adamtsl4, Adat2, Adprhl1, Agxt2, Aldh7a1, Alg1, Amdhd1, Anapc13, Ap1m1, Apba1, Aplnr, Armcx3, Arsa, Asah2, Asf1a, Asgr1, Atp6v1g1, Atp9b, Bche, Bcl2l12, Bfar,
Bmp15, Brsk2, C15ORF43, C16ORF59, C17ORF85, C18ORF54, C1ORF85, C1ra, C2ORF76, C5ar1, C7ORF55, C8ORF4, Card9, Carmil2, Cbx8, Ccdc126, Ccdc127, Ccdc13, Ccdc8, Ccng1, Cdc42bpg, Cds2, Cep43, Chmp2b, Chpf,
Cntd1, Coq10a, Coq6, Coq9, Cox10, Cpeb1, Crisp1, Csnk1g3, Cwf19l2, Cxcr2, Dab2ip, Ddx56, Dnase1l1, Dram1, Dram2, Drg2, Ehmt2, Eif2b3, Eif2b4, Eif4a3, Elovl2, Elp4, Emilin2, Eml4, Eno1,
Ephb2, Ephb4, Erbb2, Ergic1, Fam178b, Fam234a, Farsa, Fbxl15, Fgf5, Fmo4, Foxi1, Frmpd1, Fsd1l, Fzd9, Gab3, Gal3st4, Gale, Galk2, Gas1, Gbf1, Gdf11, Gins4, Gja8, Glb1, Gle1,
Glrx2, Gls2, Gna13, Gnptab, Gpat2, Gpr119, Gpr18, Grap2, Grsf1, Gstm4, Gtf2h4, Gtpbp3, Hax1, Hdhd3, Hmcn1, Hspb6, Idi1, Ikbkb, Insig1, Iqub, Irf9, Kcne2, Kcnn1, KIAA0196, KIAA0825,
KIAA1522, Kif13b, Klc2, Klf11, Kpna1, Lman2, LOC100129361, LOC102723903, Loxl1, Lrrcc1, Mafg, Manba, Map2k2, Mapk13, Marchf2, Mastl, Med22, Meox1, Mepe, Mfsd6, Mindy3, Minpp1, Mmaa, Morn5, Mospd1,
Mreg, Mrpl11, Mrpl47, Mrps34, Mrrf, Mtf1, Myadm, Naa20, Neurl3, Nfkbib, Nfkbie, Nhlrc1, Nmnat1, Nol10, Nop10, Nop53, Nr1h2, Nr1i3, Nuak2, Nudt5, Nup54, Olfml2b, Or13d1, Or4d6, Osgepl1,
Otc, P4ha3, Padi1, Pam16, Pcdhb16, Pde6c, Pdhx, Phpt1, Pigx, Pin1, Pklr, Plaat3, Plg, Plin5, Polr1c, Polr3k, Pparg, Ppm1b, Ppm1g, Prdm15, Prss38, Pgf, Ptgis, Rab11a, Rab11fip5,
Rab2b, Rara, Rbfa, REG1A, Rhoc, Rims1, Ripor3, Ripply2, Rnf115, Rnf185, Rnf213, Rpa1, Rtn4rl2, Rusc2, Rxrb, Sack1h, Scel, Sclt1, Sec23a, Sec24b, Selenov, Sfn, Sh3tc1, Shox2, Siah3,
Siglece, Slamf9, Slc20a1, Slc22a16, Slc25a20, Slc30a3, Slc38a12, Slco4a1, Slu7, Smg6, Smyd4, Snap23, Snap91, Spata20, St3gal3, Stap2, Stard13, Stat1, Stk39, Sync, Syncrip, Tada1, Tada2a, Taf13, Tanc1,
Tapt1, Tas1r2, Tbc1d12, Tdrd9, Telo2, Terb1, Tex261, Tg, Tgfbrap1, Tgif1, Tmem184c, Tmem208, Tmem217, Tmem221, Tmem60, Tmem82, Tmem9b, Tmigd1, Tmt1b, Tnk1, Tph1, Traf3ip3, Tsc22d4, Tsen2, Ttc22,
Uba3, Ubap1, Ube2f, Ubxn8, Umod, Usp51, Utp3, Vnn1, Vps18, Wnt1, Wwp1, Ythdf1, Zc3h8, Zfp622, Zfp638, Zfp639, Zfp69, Zfp691, Zg16, ZNF358, ZNF471, ZNF565, Zranb3, Zscan30, Zup1

Gene set: Bed nuclei of the stria terminalis, anterior division, anteromedial area
